Compound: ML-031
Species: Homo sapiens
Database: Probes & Drugs

Targets (5):
- ALDH1A1 (aldehyde dehydrogenase 1 family member A1): biochemical pActivity 5.15
- FTL (ferritin light chain): biochemical pActivity 4.25
- RORC (RAR related orphan receptor C): biochemical pActivity 4.75
- S1PR2 (sphingosine-1-phosphate receptor 2): biochemical pActivity 5.73
- TSHR (thyroid stimulating hormone receptor): biochemical pActivity 4.7
